Organism: Homo sapiens
Source: ChEA3 tissue library, breast
Content: genes co-expressed with the factor in samples of this tissue

Co-expressed genes (300):
IL18, ANXA8, ALDH3A1, PRKAG2, ABLIM3, AVPI1, KRT87P, TNS4, BAIAP2L2, SULT1E1, SDCBP2, SGPP2, ERVMER34-1, RGS20, NTF4, IRX2-DT, CTB-60B18.23, ANXA8L1, IL20RB, GSTP1, FKBP5, YBX3, IL1A, TRMT6, TRIM35,
HNRNPA1P33, S100A2, HADHB, CCDC51, FSTL3, MARVELD1, RNF145, SYT8, ANKRD2, UQCRC1, B3GNT5, CLTB, ROS1, TRNP1, AK4P1, TGM1, SHC1, TGFBI, BMAL1, COPS8, DNER, IRX2, SOWAHC, DASS-161H22.6, FSCN1,
COL4A6, FBXW10B, MYC, KRT81, SNX7, TENT5B, S100A3, TKT, DNAJC15, SLC44A5, PDCD5, FOXC2, COTL1, PTGES, EIF5A, CSTA, PAQR5, MYO1E, TRIM29, ADRB2, TSPO, YBX1, PABPC4, CREG1, S100A14,
TMPRSS11F, DUSP7, AVEN, CAV1, RP1-20N18.10, CH507-42P11.8, EPGN, CSNK1E, ALS2CL, ERI3, AC012512.1, ALDH1B1, ARL14, CNN2, NANOGP9, CARS2, LDHB, CMKLR2, PWP2, TRIM16, PINK1, C1orf116, FASTKD1, NOP16, JAG2,
CAB39, STEAP3, KRT17, PIR, SLC22A5, PPTC7, MCF2, KRT7, TLCD3A, MGAT4B, FUOM, OPN3, PVR, RAET1E, DLK2, GPR87, SCNN1G, VDAC1, CLASP1, VGLL3, THOC3, NCS1, NIPAL3, S100A10, KRT5,
PON2, RIPK4, LGALS1, SLC9B2, GJA3, ARL2BP, PRELID2P1, SIGMAR1, ITPKC, SDHB, PAK6, ADAM21, RNPEP, FADS3, CRYBG2, BNC1, HADHA, RHOBTB2, DSG2, PTK2B, IRX4, OSBP2, DNAJC11, TFB2M, DLL3,
UCK2, RPL22L1, OSBPL5, GNA15, PDLIM4, PAGE3, MRPL23, MRPS27, PROSER2, STRAP, PRDX6, RNASE7, ABCC2, HRAS, FBXL16, ARHGAP23, PPP5C, PFDN1, DUSP14, S100A16, PGM1, ALDH3A2, IMPA2, GOT2P3, POP1,
KLHL29, CGB1, YAP1P1, FH, UBAC1, PPP1R14C, GLUD1, KLF13, ETHE1, BLCAP, HINT1, TMSB10, DCUN1D5, B4GALT2, GALNT2, F3, ANGPTL4, ICAM5, ADH5, SCARB1, PFKP, GSDME, AK2, TBC1D2, GLRX3,
PFDN2, CTPS1, AIDA, CTB-60B18.22, PITPNB, USB1, DUSP11, RTN4R, CD109, MT1E, RRAS2, ETF1, CGB7, SPESP1, ACAA2, IFRD2, HDGFP1, DESI1, GM2A, AHNAK2, SCEL, DDT, ASAP2, TTC7A, MAP2K1,
ADGRA3, FAM131C, HOXA1, RPS6KA4, LTA4H, ATXN10, ARV1, SLC7A5, POLR3D, RABGGTA, TPRA1, DDIT4, MSLN, GOLGA8H, GJB5, RGS2, ARF4, PPP1R13L, ATP6V1G2-DDX39B, TMEM256-PLSCR3, MRPL37, GPX1, TRABD2A, FEZ1, NUDT11,
NEMP2, BEST2, ZBED2, PELO, SLC26A6, ADA, EIF2S3, EIF3I, PROCR, CHCHD6, NMU, ETS2, CDH2, MT2A, NOB1, OR1F1, SERPINB8, DCP1B, ACAT1, PHLDB2, MYPOP, POLR1D, MFN2, LIMK2, RADX,
SACK1G, MIPEP, UBE2D2, MGST1, TNFRSF10B, SLC27A6, CNTNAP3P2, SNAI2, EIF2S3B, TPM2, NCR3LG1, SERPINB5, LY6K, PLIN3, HDAC3, CHST3, NKX2-8, BBS7, IP6K3, RP13-258O15.1, ATP5PO, RAB32, TTLL11, RP11-598P20.5, GJB3

Transcription factor: NKX2-5 (NK2 homeobox 5)
